Protein craving
Homo sapiens, Human Phenotype Ontology gene annotations

Unusually strong preference for protein-rich foods.

Identifier: HP:6000785
Parent terms: is a Abnormal eating behavior

Genes with this phenotype in their diseases (1):
- SLC25A13 (solute carrier family 25 member 13): citrullinemia, type II, adult-onset (OMIM:603471)
